GO term: meiotic cohesin complex
Species: Danio rerio
Database: Gene Ontology annotations
Description: A cohesin complex that mediates sister chromatid cohesion during meiosis; has a subunit composition distinct from that of the mitotic cohesin complex.
Identifier: GO:0030893
Parent terms: is a cohesin complex
Aspect: cellular component
Evidence codes: IBA biological aspect of ancestor

Genes annotated directly (1):
- smc1a (structural maintenance of chromosomes 1A): part of, IBA
